Gene set: Positive Regulation of Plasma Membrane Bounded Cell Projection Assembly (GO:0120034)
Species: Homo sapiens
Database: Enrichr library GO Biological Process 2026
Set type: genes annotated to a Gene Ontology biological process
Resource: http://www.geneontology.org/

Genes (95):
ABI2 ACTR2 ACTR3 AKIRIN1 ANLN APC ARAP1 ARHGAP35 ARPC2 AUTS2 AVIL BBS4 BRK1 C15orf62 CARMIL2 CCDC88A CCL19 CCL21 CCP110 CCR7 CDC42 CDC42EP1 CDC42EP2 CDC42EP3 CDC42EP4
CDC42EP5 CEP120 CLRN1 CROCC CYFIP1 DEF8 DOCK11 DPYSL3 ENTR1 EPS8 EPS8L1 EPS8L2 EPS8L3 F2RL1 FMR1 FNBP1L FSCN1 FUZ GPM6A GSK3B HRAS HTT IFT20 IFT88 KCTD17
MARK4 MIEN1 MSTN MYO3A MYO3B NCKAP1 NDEL1 NEURL1 NLGN1 NRP1 OCLN P2RX7 P2RY12 PALM PFN1 PIK3CA PIK3R1 PLCE1 PLEKHM1 PLPPR5 PPP1R35 RAB11FIP3 RABL3 RAC1 RAC2
RALA RAP2A RAPGEF2 RAPGEF6 RHOQ RIPOR2 SAXO1 STK26 TAPT1 TENM1 TENM2 TGFB3 TMEM216 TNIK TSLIG3A TWF2 WASF2 WASHC1 WASL WNT1
